Hepatitis C virus (isolate VN004): curated Gene Ontology annotations
Source: UniProt-GOA
Evidence codes: ISS sequence or structural similarity

ATP hydrolysis activity (molecular function, GO:0016887)
- O92532 (Genome polyprotein): enables, ISS

ribonucleoside triphosphate phosphatase activity (molecular function, GO:0017111)
- O92532: enables, ISS

host cell cytoplasm (cellular component, GO:0030430)
- O92532: located in, ISS

host cell endoplasmic reticulum membrane (cellular component, GO:0044167)
- O92532: located in, ISS

host cell lipid droplet (cellular component, GO:0044186)
- O92532: located in, ISS

host cell mitochondrial membrane (cellular component, GO:0044191)
- O92532: located in, ISS

host cell mitochondrion (cellular component, GO:0033650)
- O92532: located in, ISS

host cell nucleus (cellular component, GO:0042025)
- O92532: located in, ISS

host cell plasma membrane (cellular component, GO:0020002)
- O92532: located in, ISS
